Organism: Gallus gallus
Source: Gene Ontology annotations
Aspect: biological process
Evidence codes: IBA biological aspect of ancestor; IEA electronic annotation; ISS sequence or structural similarity

Genes annotated directly (3):
- FSHB (follicle stimulating hormone beta subunit): involved in, IBA
- INHBA (inhibin beta A subunit): involved in, IEA; ISS
- LHCGR (luteinizing hormone/choriogonadotropin receptor): involved in, IBA

Genes annotated directly: involved in, IEA (7):
- EIF2B5 (eukaryotic translation initiation factor 2B subunit epsilon)
- CEBPB (CCAAT/enhancer binding protein beta)
- NPR2 (natriuretic peptide receptor 2)
- EIF2B4 (eukaryotic translation initiation factor 2B subunit delta)
- KIT (KIT proto-oncogene, receptor tyrosine kinase)
- EIF2B2 (eukaryotic translation initiation factor 2B subunit beta)
- NPPC (natriuretic peptide C)

Further genes annotated to more specific terms (1):
FSHR

GO term: ovarian follicle development
The process whose specific outcome is the progression of the ovarian follicle over time, from its formation to the mature structure.
Identifier: GO:0001541
Parent terms: is a animal gross anatomical part developmental process; part of female gonad development
Child terms with annotated genes: follicle-stimulating hormone signaling pathway (2)
